protein folding in endoplasmic reticulum
Canis lupus familiaris, Gene Ontology annotations

A protein folding process that takes place in the endoplasmic reticulum (ER). Secreted, plasma membrane and organelle proteins are folded in the ER, assisted by chaperones and foldases (protein disulphide isomerases), and additional factors required for optimal folding (ATP, Ca2+ and an oxidizing environment to allow disulfide bond formation).

Identifier: GO:0034975
Synonyms: oxidative protein folding; protein folding in ER
Parent terms: is a protein folding
Aspect: biological process
Evidence codes: IBA biological aspect of ancestor; IEA electronic annotation

Genes annotated directly (2):
- ERO1A (endoplasmic reticulum oxidoreductase 1 alpha): involved in, IEA; IBA
- ERP29 (endoplasmic reticulum protein 29): involved in, IBA

Genes annotated directly: involved in, IEA (8):
- DNAJC10 (DnaJ heat shock protein family (Hsp40) member C10)
- DNAJC3 (DnaJ heat shock protein family (Hsp40) member C3)
- EMC1 (ER membrane protein complex subunit 1)
- EMC3 (ER membrane protein complex subunit 3)
- EMC6 (ER membrane protein complex subunit 6)
- ERO1B (endoplasmic reticulum oxidoreductase 1 beta)
- P4HB (prolyl 4-hydroxylase subunit beta)
- SUCO (SUN domain containing ossification factor)
